epidermolysis bullosa simplex
Mus musculus, Rat Genome Database disease ontology annotations

An epidermolysis bullosa that is characterized by recurrent blistering at the level of the epidermis secondary to minor trauma, which can cause limited wounds, dehydration, electrolyte abnormalities, severe infection, among other issues, and has material basis in mutation in the KRT5, KRT14, or PLEC genes, which encode keratin and plectin proteins that provide resilience in skin.

Identifier: DOID:4644
Synonyms: Epidermolysis Bullosa Simplex, Cockayne Touraine Type
Parent terms: is a epidermolysis bullosa
Child terms with annotated genes: generalized severe epidermolysis bullosa simplex 1A (5); epidermolysis bullosa simplex 5A Ogna type (1); epidermolysis bullosa simplex 1C (3); generalized intermediate epidermolysis bullosa simplex 1B (3); epidermolysis bullosa simplex with muscular dystrophy (2); epidermolysis bullosa simplex 2F with mottled pigmentation (1); Generalized Epidermolysis Bullosa Simplex 2D (1); Epidermolysis Bullosa Simplex 3, Localized or Generalized Intermediate, with BP230 Deficiency (1); Epidermolysis Bullosa Simplex 5D with Nail Dystrophy (6); Localized Epidermolysis Bullosa Simplex 2C (1); Generalized Severe Epidermolysis Bullosa Simplex 2A (1); Epidermolysis Bullosa Simplex 5C with Pyloric Atresia (1); Generalized Epidermolysis Bullosa Simplex 2B (1); Epidermolysis Bullosa Simplex 7, with Nephropathy and Deafness (1); Generalized Epidermolysis Bullosa Simplex 6 with Scarring and Hair Loss (1); Generalized Epidermolysis Bullosa Simplex 1D (3); Epidermolysis Bullosa Simplex 2E with Migratory Circinate Erythema (1); Epidermolysis Bullosa Simplex 4, Localized or Generalized Intermediate, Autosomal Recessive (1)
Evidence codes: IAGP association of genotype and phenotype; ISO sequence orthology

Genes annotated directly (4):
- Plec (plectin): ISO from ClinVar PMID:11851880; ISO PMID:8894687
- Mmp9 (matrix metallopeptidase 9): ISO PMID:23894602
- Krt14 (keratin 14): IAGP from MouseDO; ISO from CTD; ISO from ClinVar PMID:10583131 | susceptibility, ISO PMID:1717157
- Krt5 (keratin 5): ISO from CTD; ISO from ClinVar PMID:1049409 | susceptibility, ISO PMID:1372711

Further genes annotated to more specific terms (13):
- Parp10 (poly (ADP-ribose) polymerase family, member 10)
- Col7a1 (collagen, type VII, alpha 1)
- Bclaf1 (BCL2-associated transcription factor 1)
- Dst (dystonin)
- Rp1l1 (retinitis pigmentosa 1 homolog like 1)
- Itgb4 (integrin beta 4)
- Col17a1 (collagen, type XVII, alpha 1)
- Klhl24 (kelch-like 24)
- Catsperq (catsper channel auxiliary subunit theta)
- Dcun1d2 (defective in cullin neddylation 1 domain containing 2)
- Cd151 (CD151 antigen)
- Gpr33 (G protein-coupled receptor 33)
- Exph5 (exophilin 5)
